Organism: Homo sapiens
Source: Harmonizome dataset GO Biological Process Annotations
Set type: biological process
Association: gene-biological process associations from curated gene annotations
Measurement: association by literature curation

Genes (16):
ABCA1, ABCA7, ACSL3, APOA1, APOA2, APOA5, APOB, APOC1, APOC3, APOE, APOM, DGAT1, FECH, PLAGL2, SOAT1, SOAT2

Gene list: plasma lipoprotein particle assembly
The aggregation and arrangement of proteins and lipids to form a plasma lipoprotein particle. (Gene Ontology, GO_0034377)
Link: http://amigo.geneontology.org/amigo/term/GO:0034377
